Disease: combined oxidative phosphorylation deficiency 14
Species: Caenorhabditis elegans
Database: Alliance of Genome Resources disease annotations
Description: A combined oxidative phosphorylation deficiency characterized by neonatal onset of global developmental delay, refractory seizures, and lactic acidosis that has material basis in homozygous or compound heterozygous mutation in the FARS2 gene on chromosome 6p25.1.
Identifier: DOID:0111477
Synonyms: COMBINED OXIDATIVE PHOSPHORYLATION DEFECT TYPE 14; COXPD14
Parent terms: is a autosomal recessive disease; is a combined oxidative phosphorylation deficiency
Evidence codes: IEA electronic annotation

Associated genes (1):
- fars-2 (phenylalanine--tRNA ligase): implicated via orthology, IEA based on FARS2 (Hsa)
